Relations of Homo sapiens PCDH18 in curated interaction databases, through Pathway Commons

PCDH18 interacts with ATG5 (IntAct) [PMID 20562859]; BRK1 (IntAct) [PMID 24439376]; CDH17 (BioGRID) [PMID 33961781]; CSNK2A1 (BioGRID) [PMID 36736316]; CSNK2A2 (BioGRID) [PMID 36736316]; CSNK2A3 (BioGRID) [PMID 36736316]; DAB1 (HPRD) [PMID 11716507]; HNRNPL (IntAct/BioGRID) [PMID 30021884]; NRAS (BioGRID) [PMID 30639242]; PCDHGB1 (IntAct/BioGRID) [PMID 28514442, 33961781]; RYK (BioGRID) [PMID 33961781]; SPSB4 (BioGRID) [PMID 33961781]; TEX101 (IntAct/BioGRID) [PMID 30097533]; UBQLN1 (IntAct/BioGRID) [PMID 32296183].